TRIB1 (Homo sapiens): relations recorded in MSigDB transcription factor motif sets

TRIB1 has its expression controlled by ATF1; ATF2; ATF3; ATF4; BACH1; BACH2; CEBPA; CEBPB; CEBPD; CREB1; DBP; DDIT3; E2F1; E4F1; EGR1 [PMID 22065583, 27041596, 28076410]; EGR4; ETS2; FOXA1; FOXF2; FOXN1; FOXO4; GTF2A1; GTF2A2; HNF1A; HSF1.
TRIB1 has its expression controlled by HSF2; JUN; LEF1; MAX; MAZ; MYC; MYOD1; NR1H4; PAX2; PAX3; PAX8; PITX2; PPARA; RUNX1; SP1; STAT6; TCF3; ZEB1.